# regulation of myotube differentiation

Organism: Homo sapiens
Source: Gene Ontology annotations
Aspect: biological process
Evidence codes: IEA electronic annotation; ISS sequence or structural similarity

Any process that modulates the frequency, rate or extent of myotube differentiation. Myotube differentiation is the process in which a relatively unspecialized cell acquires specialized features of a myotube cell. Myotubes are multinucleated cells that are formed when proliferating myoblasts exit the cell cycle, differentiate and fuse.

Genes annotated directly (4):
- DMPK (DM1 protein kinase): involved in, ISS
- SIK1 (salt inducible kinase 1): involved in, ISS; IEA
- HDAC5 (histone deacetylase 5): involved in, ISS
- RBM24 (RNA binding motif protein 24): involved in, ISS; IEA

Further genes annotated to more specific terms (34):
SHOX2, HDAC4, MYOD1, LMOD3, TBX1, CCN3, MIR200B, BHLHA15, ACTN3, MIR206, BDNF, NACA, ATP11A, CEACAM5, MAPK14, HDAC9, PIEZO1, MAML1, MIR1-1, MYOG, MIR133A1, TMEM119, NKX2-5, BHLHE41, RPL3L,
FBXO22, MMP14, CYP26B1, MYF6, MIR133B, NOTCH1, MYF5, SMYD1, XBP1

Identifier: GO:0010830
Parent terms: is a regulation of striated muscle cell differentiation
Regulates: regulates myotube differentiation
Child terms with annotated genes: positive regulation of myotube differentiation (14); negative regulation of myotube differentiation (13); regulation of skeletal muscle fiber development (10); regulation of skeletal muscle fiber differentiation (3)
